Organism: Homo sapiens
Source: miEAA, MNDR precursor

microRNAs (552):
hsa-mir-718, hsa-mir-191, hsa-let-7b, hsa-mir-129-1, hsa-mir-103b-2, hsa-mir-22, hsa-mir-1183, hsa-mir-340, hsa-mir-147a, hsa-mir-616, hsa-mir-524, hsa-mir-640, hsa-mir-323b, hsa-mir-141, hsa-mir-378e, hsa-mir-1227, hsa-mir-95, hsa-mir-518c, hsa-mir-1231, hsa-mir-20b, hsa-mir-4257, hsa-mir-544a, hsa-mir-515-2, hsa-mir-526a-2, hsa-mir-16-1,
hsa-mir-98, hsa-mir-500b, hsa-mir-422a, hsa-mir-769, hsa-mir-1245b, hsa-let-7f-1, hsa-mir-133a-1, hsa-mir-425, hsa-mir-15b, hsa-mir-593, hsa-mir-149, hsa-mir-564, hsa-mir-223, hsa-mir-500a, hsa-mir-200b, hsa-mir-29a, hsa-mir-622, hsa-mir-140, hsa-mir-3148, hsa-mir-138-2, hsa-mir-630, hsa-mir-873, hsa-mir-7-3, hsa-mir-1471, hsa-mir-106b,
hsa-mir-520f, hsa-mir-550a-3, hsa-mir-151b, hsa-mir-1302-7, hsa-mir-1302-1, hsa-mir-592, hsa-mir-449c, hsa-mir-486-1, hsa-mir-222, hsa-mir-1293, hsa-mir-591, hsa-mir-92b, hsa-let-7e, hsa-mir-519b, hsa-mir-657, hsa-mir-513b, hsa-mir-624, hsa-mir-874, hsa-mir-633, hsa-mir-379, hsa-mir-1-1, hsa-mir-608, hsa-mir-454, hsa-mir-205, hsa-mir-105-2,
hsa-mir-320b-1, hsa-mir-632, hsa-mir-569, hsa-mir-378i, hsa-mir-520a, hsa-mir-495, hsa-mir-595, hsa-mir-34b, hsa-mir-103b-1, hsa-mir-519e, hsa-mir-26a-2, hsa-let-7a-3, hsa-mir-545, hsa-mir-184, hsa-mir-339, hsa-mir-1285-1, hsa-mir-216a, hsa-mir-147b, hsa-mir-320e, hsa-mir-548a-3, hsa-mir-614, hsa-mir-128-2, hsa-mir-153-2, hsa-mir-200a, hsa-let-7g,
hsa-mir-1184-1, hsa-mir-1972-1, hsa-mir-758, hsa-mir-507, hsa-mir-124-1, hsa-mir-513c, hsa-mir-548a-2, hsa-mir-1302-3, hsa-mir-302f, hsa-mir-515-1, hsa-mir-424, hsa-mir-1322, hsa-mir-134, hsa-mir-369, hsa-mir-520d, hsa-mir-16-2, hsa-mir-302b, hsa-mir-92a-1, hsa-mir-3179-2, hsa-mir-922, hsa-mir-621, hsa-mir-532, hsa-mir-493, hsa-mir-367, hsa-mir-1179,
hsa-mir-518e, hsa-let-7d, hsa-mir-323a, hsa-mir-1275, hsa-mir-137, hsa-mir-130b, hsa-mir-539, hsa-mir-423, hsa-mir-760, hsa-mir-383, hsa-mir-3196, hsa-mir-24-2, hsa-mir-552, hsa-mir-1287, hsa-mir-933, hsa-mir-598, hsa-mir-371a, hsa-mir-561, hsa-mir-650, hsa-mir-7-2, hsa-mir-542, hsa-mir-376a-2, hsa-mir-375, hsa-mir-660, hsa-mir-652,
hsa-mir-571, hsa-mir-198, hsa-mir-455, hsa-mir-376b, hsa-mir-1296, hsa-mir-497, hsa-mir-378d-1, hsa-mir-92a-2, hsa-mir-625, hsa-mir-582, hsa-mir-190a, hsa-mir-522, hsa-mir-520e, hsa-mir-34c, hsa-mir-218-2, hsa-mir-570, hsa-mir-1233-2, hsa-mir-504, hsa-mir-661, hsa-mir-144, hsa-mir-378h, hsa-mir-99a, hsa-mir-503, hsa-mir-203a, hsa-mir-3163,
hsa-mir-320d-1, hsa-mir-32, hsa-mir-1302-4, hsa-mir-124-2, hsa-mir-96, hsa-mir-30c-2, hsa-mir-506, hsa-mir-27a, hsa-mir-28, hsa-mir-520b, hsa-mir-190b, hsa-mir-637, hsa-mir-617, hsa-mir-300, hsa-mir-671, hsa-mir-374b, hsa-mir-490, hsa-mir-1302-5, hsa-mir-186, hsa-mir-211, hsa-mir-328, hsa-mir-298, hsa-mir-708, hsa-mir-99b, hsa-mir-101-2,
hsa-mir-551a, hsa-mir-1286, hsa-let-7c, hsa-mir-30c-1, hsa-mir-381, hsa-mir-215, hsa-mir-450a-2, hsa-mir-126, hsa-mir-218-1, hsa-mir-378c, hsa-mir-544b, hsa-mir-600, hsa-mir-4306, hsa-mir-320c-1, hsa-mir-1302-8, hsa-mir-100, hsa-mir-612, hsa-mir-516b-1, hsa-mir-654, hsa-mir-29b-1, hsa-mir-1229, hsa-mir-767, hsa-mir-20a, hsa-mir-153-1, hsa-mir-1260a,
hsa-mir-628, hsa-mir-18b, hsa-mir-432, hsa-mir-26b, hsa-mir-378a, hsa-mir-139, hsa-mir-378f, hsa-mir-646, hsa-mir-557, hsa-mir-498, hsa-mir-33a, hsa-mir-29b-2, hsa-mir-30d, hsa-mir-127, hsa-mir-1469, hsa-mir-224, hsa-mir-521-2, hsa-mir-1207, hsa-mir-491, hsa-mir-330, hsa-mir-655, hsa-mir-19b-2, hsa-mir-202, hsa-mir-2355, hsa-mir-525,
hsa-mir-1236, hsa-mir-130a, hsa-mir-944, hsa-mir-331, hsa-mir-574, hsa-mir-483, hsa-mir-648, hsa-mir-193a, hsa-mir-519a-1, hsa-mir-494, hsa-mir-103a-2, hsa-mir-663a, hsa-mir-199a-2, hsa-mir-603, hsa-mir-885, hsa-mir-302a, hsa-mir-1256, hsa-mir-668, hsa-mir-103a-1, hsa-mir-1273c, hsa-mir-765, hsa-mir-942, hsa-mir-365a, hsa-mir-516b-2, hsa-mir-627,
hsa-mir-378g, hsa-mir-129-2, hsa-mir-519c, hsa-mir-208a, hsa-mir-199a-1, hsa-mir-329-1, hsa-mir-365b, hsa-mir-24-1, hsa-mir-448, hsa-mir-1266, hsa-mir-302d, hsa-mir-214, hsa-mir-744, hsa-mir-325, hsa-mir-611, hsa-mir-590, hsa-mir-1181, hsa-mir-133a-2, hsa-mir-520g, hsa-mir-641, hsa-mir-518b, hsa-mir-122, hsa-mir-1247, hsa-mir-135b, hsa-mir-196a-1,
hsa-mir-575, hsa-mir-572, hsa-mir-30e, hsa-mir-605, hsa-mir-941-1, hsa-mir-659, hsa-mir-484, hsa-mir-548d-2, hsa-mir-3151, hsa-mir-135a-2, hsa-mir-619, hsa-mir-662, hsa-mir-548c, hsa-mir-3179-3, hsa-mir-33b, hsa-mir-526a-1, hsa-mir-938, hsa-mir-199b, hsa-mir-492, hsa-mir-107, hsa-mir-1301, hsa-mir-221, hsa-mir-451b, hsa-mir-181a-2, hsa-mir-520c,
hsa-mir-326, hsa-mir-146a, hsa-mir-181a-1, hsa-mir-345, hsa-mir-518f, hsa-mir-499b, hsa-mir-302e, hsa-mir-505, hsa-mir-125b-1, hsa-mir-299, hsa-mir-297, hsa-mir-509-3, hsa-mir-18a, hsa-mir-23b, hsa-mir-17, hsa-mir-636, hsa-mir-2110, hsa-mir-1202, hsa-mir-1233-1, hsa-let-7i, hsa-mir-370, hsa-mir-320c-2, hsa-mir-550b-2, hsa-mir-449b, hsa-mir-151a,
hsa-mir-615, hsa-mir-1271, hsa-mir-329-2, hsa-mir-125a, hsa-mir-1302-6, hsa-mir-1827, hsa-mir-105-1, hsa-mir-384, hsa-mir-514a-2, hsa-mir-664a, hsa-let-7f-2, hsa-mir-516a-2, hsa-mir-320d-2, hsa-mir-635, hsa-mir-181c, hsa-mir-133b, hsa-mir-512-1, hsa-mir-196a-2, hsa-mir-1249, hsa-mir-212, hsa-mir-550b-1, hsa-mir-550a-2, hsa-mir-301a, hsa-mir-216b, hsa-mir-196b,
hsa-mir-377, hsa-mir-10b, hsa-mir-642b, hsa-mir-521-1, hsa-mir-10a, hsa-mir-208b, hsa-mir-188, hsa-mir-194-2, hsa-mir-675, hsa-mir-602, hsa-mir-135a-1, hsa-mir-711, hsa-mir-1303, hsa-mir-449a, hsa-mir-527, hsa-mir-509-1, hsa-mir-182, hsa-mir-138-1, hsa-mir-145, hsa-mir-519a-2, hsa-mir-1297, hsa-mir-1224, hsa-mir-514a-3, hsa-mir-510, hsa-mir-378b,
hsa-mir-93, hsa-mir-2861, hsa-mir-567, hsa-mir-450b, hsa-mir-638, hsa-mir-501, hsa-mir-338, hsa-mir-766, hsa-mir-29c, hsa-mir-155, hsa-mir-362, hsa-mir-101-1, hsa-mir-610, hsa-mir-181b-1, hsa-mir-488, hsa-mir-548d-1, hsa-mir-363, hsa-mir-19b-1, hsa-mir-548a-1, hsa-mir-518a-1, hsa-mir-1228, hsa-mir-372, hsa-mir-125b-2, hsa-let-7a-2, hsa-mir-429,
hsa-mir-19a, hsa-mir-146b, hsa-mir-148a, hsa-mir-1290, hsa-mir-346, hsa-mir-1909, hsa-mir-128-1, hsa-mir-23a, hsa-mir-185, hsa-mir-378d-2, hsa-mir-376c, hsa-mir-143, hsa-mir-301b, hsa-mir-935, hsa-mir-3130-1, hsa-mir-452, hsa-mir-15a, hsa-mir-629, hsa-mir-517a, hsa-mir-1915, hsa-mir-136, hsa-mir-513a-1, hsa-mir-658, hsa-mir-941-4, hsa-mir-3179-1,
hsa-mir-30a, hsa-mir-302c, hsa-mir-550a-1, hsa-mir-663b, hsa-mir-337, hsa-mir-210, hsa-let-7a-1, hsa-mir-523, hsa-mir-596, hsa-mir-589, hsa-mir-192, hsa-mir-9-1, hsa-mir-601, hsa-mir-1180, hsa-mir-154, hsa-mir-124-3, hsa-mir-513a-2, hsa-mir-451a, hsa-mir-195, hsa-mir-941-3, hsa-mir-514a-1, hsa-mir-204, hsa-mir-526b, hsa-mir-21, hsa-mir-519d,
hsa-mir-148b, hsa-mir-1-2, hsa-mir-181d, hsa-mir-431, hsa-mir-508, hsa-mir-1258, hsa-mir-324, hsa-mir-181b-2, hsa-mir-411, hsa-mir-489, hsa-mir-31, hsa-mir-509-2, hsa-mir-409, hsa-mir-1305, hsa-mir-197, hsa-mir-194-1, hsa-mir-376a-1, hsa-mir-30b, hsa-mir-421, hsa-mir-583, hsa-mir-647, hsa-mir-26a-1, hsa-mir-320b-2, hsa-mir-320a, hsa-mir-520h,
hsa-mir-27b, hsa-mir-9-2, hsa-mir-512-2, hsa-mir-499a, hsa-mir-1323, hsa-mir-25, hsa-mir-433, hsa-mir-1299, hsa-mir-3186, hsa-mir-518a-2, hsa-mir-487a, hsa-mir-374a, hsa-mir-200c, hsa-mir-142, hsa-mir-599, hsa-mir-502, hsa-mir-3130-2, hsa-mir-217, hsa-mir-1234, hsa-mir-642a, hsa-mir-296, hsa-mir-342, hsa-mir-584, hsa-mir-548b, hsa-mir-1285-2,
hsa-mir-1245a, hsa-mir-511, hsa-mir-9-3, hsa-mir-152, hsa-mir-516a-1, hsa-mir-34a, hsa-mir-485, hsa-mir-132, hsa-mir-382, hsa-mir-361, hsa-mir-487b, hsa-mir-517c, hsa-mir-150, hsa-mir-450a-1, hsa-mir-410, hsa-mir-335, hsa-mir-7-1, hsa-mir-183, hsa-mir-3940, hsa-mir-187, hsa-mir-193b, hsa-mir-106a, hsa-mir-206, hsa-mir-1302-2, hsa-mir-577,
hsa-mir-373, hsa-mir-1246

microRNA set: Hepatoblastoma
